# bHLH104 (AT4G14410)

Organism: Arabidopsis thaliana
Source: AGRIS AtRegNet

Confirmed direct targets, PMID 26921305 (1):
bHLH34

Confirmed direct targets, activated, PMID 26921305 (1):
BHLH101

Unconfirmed direct targets, PMID 26921305 (3):
BHLH100, bHLH38, bHLH39
